vestibular nuclei, right
Homo sapiens, Harmonizome dataset Allen Brain Atlas Adult Human Brain Tissue Gene Expression Profiles

Set type: tissue
Association: gene-tissue associations by differential expression of gene across tissues
Measurement: gene expression by microarray

High expression (1641):
CCDC61, HTR3C, FGF7P3, MCHR2-AS1, ALX1, FBN3, GAB4, CRNN, DHX34, FMOD, TMEM171, OR2B2, IL15RA, PNP, COL6A6, CYP3A43, CDK5R2, HRC, RUNX3, EVPLL, TSPY1, GPR31, APCDD1L, OR2B11, GFRAL,
RGS13, RPL13AP17, GLIS2, XIRP2, C19orf25, SOAT2, ZNF688, TIMM50, PLA2G4F, PARD6G-AS1, GPR3, NLRP11, INHBC, LOC100128843, ANGPT4, LRRC10, PTPN6, FFAR4, BMP10, PRR23B, C9orf152, SSX5, IGF2-AS, OR10G2, SCTR,
ANKRD22, LILRA6, SSTR4, TFF1, ADAM29, P2RX3, CDK2, SLC6A18, OR13H1, MUC6, SLFN12, FCN1, FGD2, PSG7, HYAL1, LOC729680, FGF6, LINC01233, SCN4A, CYP4A11, BIN3-IT1, LAIR1, OLIG3, CFAP97D1, LY6G5C,
TNXB, GHRHR, WDR81, SPATA25, FAM215A, CYP24A1, NLRP9, PRR23A, TGM7, SIGLEC17P, UPK2, SNPH, OR1K1, CLDN7, MYOG, FOXI1, ELANE, MYL9, MUC3A, CBLC, PROX2, SRC, DMRT1, STARD8, MNX1-AS1,
ZBTB47, GPSM3, MIP, PLCXD2, CA5A, TSGA10IP, ADAM7, KIR2DL4, RASGRP4, KRT38, DIRC1, AKR1B10, H1-0, CYP2D7, NPC1L1, NFKB2, TAS2R39, HHLA2, GIMAP6, OR8B3, SPN, ABCG8, FITM1, FAM90A27P, ADAM6,
NPY6RP, IL12RB1, GORASP1, CD19, MAS1L, FRMPD3, PRR21, MYOZ3, EMILIN1, NLRP4, USHBP1, SCIMP, TSACC, LDLRAD2, RTBDN, SPATA32, CCL15, LIMS2, ZNF324B, FAM178B, CDCA3, OR5C1, ATIC, MIOX, TAS2R41,
PLA2G12B, ADH1C, SLC28A1, ATP4B, LOC284009, IL36A, OR6K2, AZU1, COXFA4L2, FLJ45482, KRTAP5-10, KIR3DL1, FOXR1, MUC2, RASSF10, SERPINF2, INSL4, GCM1, MUC12, LOC441528, FAM138F, OR5F1, NAPSA, KRTAP3-2, RNASE13,
ACSM2A, MSI1, LMOD1, HAR1A, CYP11A1, IL20RB, TMEM187, KLK2, BCORP1, SLC11A1, SIM2, SACK1E, OR2W5, ERVV-1, CPA5, FCGR1A, MSLNL, CACNG4, RAMP2, RTL3, MBD3L3, LIPN, IL10RB, NOS3, SPACA3,
CASKIN2, MRPL11, IFNL3, TRIP10, RTP2, CATIP, DEFB135, ADRB3, ITGAD, AOC3, LOC100132062, IL31, ESPL1, SMAD7, ROBO4, PTPN22, LPO, ADGRF2P, SOX8, KLHDC7A, CISH, HOXD11, EXOC3L1, EIF3B, CDA,
SEMG1, CYP4F8, FUT7, FHIP2B, PRDM11, SIGLEC5, LOC644762, MCCD1, ZDHHC1, LINC00315, NOL6, CCDC69, MMRN2, PPY2P, OR4A15, TLX1, ZMYND15, ROPN1, DDX11L2, CLEC12A, SPHK1, ANO7, FAAP24, PIP, OSR2,
POLD4, SYDE1, FOXL1, ADA2, CD3D, CXCL3, POM121L4P, GJA4, GPX2, SLC35G5, LOC113230, TACR2, SOX18, OR3A3, DCAF12L2, ZNF814, ARTN, MNX1, IL36R, IL9R, OR52B6, USP17L25, DCST2, KYNU, DEFB123,
NOTCH4, HLA-DOB, CHMP4C, LSR, OR8G2P, NLRP1, TSPAN10, TMPRSS6, ZACN, RPL34-DT, LGALS14, GDF2, GDPD4, CARMN, HCG22, KCTD7, GYPC, LOC648987, PRSS58, CSF1, APCS, NPFFR1, NOTCH3, OR4X2, HIC1,
CST7, FOXE3, AQP5, PEAR1, INHBA, OR10V1, OR8U9, KLK15, SH2D3A, HBE1, STRA6, GIMAP5, F2R, HAP1, OLFML1, GAFA1, FBXL9P, LOC729173, INO80B, WHRN, PADI4, PCDHB19P, AFDN-DT, MDFI, ADAM33,
DEFB124, B3GNT6, ARRDC1-AS1, SLC6A5, DCDC2B, LINC00479, CLPSL1, SNAI1, OR3A1, TROAP, SLC22A13, MYEOV, OLFML3, ACTL7A, OR4D2, KCNG4, SLC17A4, MIR1-1HG, LINC01588, KRTAP2-1, PTGIR, TTLL2, PNPLA1, ZSWIM8, SCLY,
UNC93B1, OR5V1, MIER2, DNAH17, CES1, CGB5, SLC46A1, SOX17, AQP10, AQP6, PPBP, C5orf58, TMEM204, LTBR, LOC284072, NCF1, LINC00602, NIBAN2, LINC01144, MUC1, ACSM2B, RPL3L, ANKRD18A, OR2H2, C19orf38,
COL6A5, TMEM214, JPH2, OR6C74, LENG9, WASH7P, PAXIP1-AS2, PRR25, DPM2, CLEC10A, FOXC2, RNF126, C2, SPIB, TTC36, ENPP7, KRTAP5-1, CHRM4, H1-7, OR6M1, CRCT1, ST8SIA2, ITIH5, GBA3, ACTG2,
C11orf42, KCNK15, FOXS1, PRR22, IGF2, DUXA, HOXC5, PLEKHF1, TTLL8, FMC1, GABRR1, GPR157, SIGLEC15, CCL22, FAM43A, WDR38, GIMAP1, TMPRSS15, CGB2, OR10P1, CYSLTR1, TEAD3, RDH16, KRTAP19-8, CNR2,
CELA2A, RRAS, NUDT5, CYP11B1, ESAM, SLC25A47, NAT1, EIF5AL1, MAP3K11, TTTY13, DEFB4A, GSX1, LINC01191, S100A11, KPLCE, AMIGO3, OXER1, RXFP3, GIMAP7, ARSF, KIF23, C11ORF48, DCT, HM13, LILRA1,
R3HDML, OBP2B, UGT3A1, IRF8, FAM110D, GPR146, RUSC1-AS1, PROKR1, SERPINA6, IRF5, KRTAP3-1, BMS1P4, TMEM174, P2RY8, CALHM3, B3GAT1-DT, RETNLB, FTMT, OR52W1, PRMT3, FOXI3, BICRA, ZNF668, SPATA18, SLC25A28,
LOC401021, LOC390760, NATD1, GPR32, CCDC97, ADGRD2, GJA8, LOC100507530, SPCS2, ABCA4, PIGV, LINC00687, SLC16A11, PHF12, TTC24, SLC22A25, OR4K2, DAB2, SSC4D, CARD10, APOL3, CT55, KRTAP10-10, PRM2, PRAF2,
VKORC1, TSHB, INKA1, PRF1, POMC, OR10A5, LRIT2, LMOD2, NR5A2, OR2AG2, GZMM, SLURP1, CCDC166, OR2A1, PKP1, CLEC3B, ANKRD40CL, SFTPC, GGTLC2, POM121L12, CYB561A3, EVA1B, VASN, LINC02914, OR2C1,
OR5L2, SEC14L4, VPREB3, CLDN16, OR2T34, MRGPRE, WDTC1, ASF1B, ABHD16B, CLEC9A, PTGFRN, CYP4B1, MXD3, SIPA1, CSPG4, RORC, MROH6, DUSP15, GP1BA, CIROZ, RTL4, ANKRD33, POLR3D, GPR156, KRT71,
FCER2, GMNC, RIPPLY1, CIMAP1D, NFATC4, LRRC72, IGDCC4, TMEM88, NLRC3, CPA3, ZNF646, DNAH3, A2M, MIB2, PFN1, OR13C8, HLA-F, MFAP4, SEMG2, OR2T6, IAPP, TAAR8, KRTAP12-1, ACKR4, SERTAD1,
LINC00626, CHIA, SCNN1B, RBPJL, ZDHHC12, ALOX12B, LCE4A, SLC38A5, ANXA5, MYL2, F7, FRMD1, CD3E, RASSF9, DNAAF8, CLCN1, KRTAP6-3, XPNPEP2, PYROXD2, TMEM277P, KCNE1, NAGLU, KRT85, FAM163A, EDA,
IGLON5, OR10W1, EVI5L, CIMAP2, CPTP, TRMT61A, SLC22A23, INPP5D, CD8B, LINC02870, DEFB128, KRTAP23-1, OR52N2, EPB42, PDE4C, PRRG4, AGBL2, LCE2A, CKM, NKX3-1, NXF3, ERN2, SCGB2A2, KCNK5, PNKP,
MANEAL, TBXAS1, ZNF579, IFNL2, EPHX3, KRT9, VSIG10L, GGT3P, SRARP, GZMB, ASAP3, ARAP1, PRICKLE3, ARHGAP42, KRTAP22-1, SPRR1B, TLN1, ZNF703, LILRP2, SLC22A12, BORCS8, BTBD18, SHROOM1, TAS2R60, FSCB,
KLF14, TNFSF10, FPR1, PRPF40B, KCND1, OR2A14, CILP2, TAAR5, RBM28, TNFSF14, C7, TDRD10, GNG11, ARHGEF5, LOC284600, RNF187, MYOD1, ZNF474, ABCC6, FOXC1, TBX6, KRTAP10-9, CXCR1, TRIM40, CHST13,
PYGM, OR4F3, S1PR3, KRT81, SERPINB10, DNAJC22, LOC100132977, RAD51, CABP4, DGKQ, OR4D6, COL18A1, UMOD, HOXD8, PMEL, ACTA2, NCF1C, FAM167A-AS1, ATP6V1E2, RDH14, CIMAP1B, MYBL2, C1orf94, CDC20, ACBD4,
SPOCK2, OR5K3, MAP1S, LTA, OPN1SW, ASIC3, CASP4, LAMC3, OR5A1, GGT2P, HBBP1, GPX1, CXCL6, FN3K, ZNF503, SPINDOC, SPDYE2, CARHSP1, CDK15, HSPC081, MUC4, CEACAM1, FBXL19, ATP8B3, NTN3,
PAX1, MFNG, ZNF407-AS1, UGT2B17, TMEM151A, FXYD2, PFN1P2, RARG, TBX5, KRTAP4-12, EOLA1-DT, CYYR1, TMEM37, NLRP6, PATL2, CSH1, ADAMTS7P3, CDK3, MADCAM1, TRIM64EP, FAM186B, ACRBP, TCL6, KRTAP11-1, SIGIRR,
CXCL8, LOC440292, ARHGAP27, LOC401913, PLA2G10, COMMD6, SLC30A2, EMC6, DNHD1, TM6SF2, PRX, C1orf210, LOC100128288, CD7, C8orf74, KRTAP13-1, FSTL3, C16orf78, LOC284912, MUL1, WAS, OR8H2, GGT5, AMN, ASB5,
MYO15B, PROM1, FITM2, KRTAP2-3, IFITM4P, LHX3, SLC39A8, OLMALINC, LRRC46, CDC45, UCN2, HIGD1B, CRLF2, VSIG2, CNTROB, YIF1B, NEUROG3, HMGCS2, BAAT, HDGF, LINC00608, HOXB4, OR4P4, IL22RA2, TAAR2,
LRRC41, FBLIM1, OR1D2, ABCA9, EXOC3L2, CNDP2, CD300C, MON1B, SMIM3, NCCRP1, KBTBD13, DLX4, APOBEC3B, DPT, CNGA1, OR10H5, IFI35, LOC100130938, PTGER2, CACFD1, KRT17P5, CFAP161, OR2W3, ALPG, PAK4,
CR1, GGT1, PLA2G2D, LCK, IL3RA, LOC100294391, LOC728470, FCGR3B, IL2RB, F10, PGK2, ILRUN, ZC4H2, TERT, MAMSTR, ALPP, KCNC4, MIR205HG, OR2H1, SC5D, VSIR, MARVELD2, ISX, DEFB118, FAM89A,
OR5H1, CFAP221, PROP1, DERL3, TIE1, ACOT11, LENEP, VRTN, SHOX, AGXT, HLA-K, TWIST1, PAQR6, MYCT1, ZFP36L1, POLR1A, PRRX2, ZBTB22, LDHB, NKG7, PRDM10-DT, HTRA3, C22orf15, TARM1, OR6W1P,
GH2, GATA1, OR6N2, MRGPRX4, ESRRB, MAB21L3, ZNF362, PLA1A, LIME1, FGF8, TZMP1, CLCA1, CCT8L2, MC5R, HYOU1, FOXA3, PECAM1, LOC440570, SPATA31E1, FAM238B, COLCA1, MAP3K19, KRTAP5-7, KRTAP19-4, NEUROG1,
CAGE1, DEFB132, PTP4A3, DUS3L, LCN12, HOXA11, MEX3D, DEFB104A, PCDHGA7, PLA2G1B, LMAN1L, GDNF, ANXA2R, FLJ38668, RHCE, ST14, KLK9, BCDIN3D, OGN, ZC3H3, CIMAP1A, HRH4, NOC4L, VWA1, IGFLR1,
SMTNL2, AQP2, SERINC4, TEX13B, SOX7, PRDM13, MTMR11, SOWAHD, ODAD1, TLX1NB, ACTL10, SLC37A2, KLF16, KANK3, TYSND1, PPP1R27, ZNF687, IGFBP7, ADGRF3, CRIP1, LYPD3, SCP2D1-AS1, DMWD, USP29, LINC00205,
ABCG2, LGI4, SLC52A3, COX4I2, STGC3, SPRR2E, ADORA3, TSPAN11, PLCD1, WFDC8, OR1F2P, ANO9, IFI27, AADACL3, KRTAP8-1, UFSP1, NXNL1, TTLL3, ARHGEF37, HAND1, SBK2, LINC02381, POR, DPEP3, FREY1,
ASB18, SRP14P1, ANKRD65, ZNF213, BTNL10P, NKX2-3, EGFLAM, SOD3, LMO2, ACVRL1, MESP2, VCY, IGFL3, HOXB-AS3, KRTAP13-4, HGC6.3, PSORS1C2, TPM2, HMX2, SMAGP, CSF2RB, NGF, OR52R1, TCL1A, IL17REL,
DNAJB13, ARHGEF15, TMEM114, MEFV, LOC646513, LRTOMT, KCNK6, NME8, PPBPP1, USP41P, CENPB, AMBN, TIGD4, MS4A15, SERPINB2, DLL1, GLYATL1P4, GPHB5, DCAF8L1, PHETA2, SCGB1A1, ACP3, KDELR3, SYNPO2L, GLTPD2,
H1-9P, RPP25L, GBP4, SCGB3A2, NOTUM, MRPL52, NET1, APOA4, TBC1D27P, HOXA3, APEX2, SPART-AS1, ANKRD53, PABPC5, FAM187B, KISS1, STARD7-AS1, FKBP6, SLCO2B1, PLAC4, PRM1, FBXL14, BEST2, OR1E2, ASCL1,
LINC03042, THOC6, SF3B4, TBATA, NUBP2, ZBTB42, CSRP2, MOS, PPP1R18, JAK3, NCR2, TBXA2R, TGFB1I1, PGBDF, IFNA1, TRPV6, LPIN3, HELZ2, ZFP36, SPINK8, MVB12A, LCE3B, TJP3, PITX3, TMEM217,
IGFBP1, LOC100240735, OR2M1P, DCN, ACKR5, LDHAL6A, HLA-J, POLR1HASP, TMEM79, TSPO, SCAF1, PATE3, GFM2, HSD17B14, GDF11, PNPLA5, SPATA31J1, OR10C1, TASL, CYP26C1, INHBB, PICSAR, GAREM2, FAM3B, LOC400553,
CACNG5, IDO1, TRIM10, CIMAP3, PRSS47P, SLPI, EBI3, LOC100131582, TUT1, UGT1A9, MAGEA6, ITGB7, PHF7, ABCB1, FAM74A1, CLDN19, TNFRSF12A, C11orf16, HOXA5, OLFML2A, KDSR, HCN2, RFX2, NKX2-8, MIXL1,
FCGRT, FCER1G, FGR, PFDN2, MMP19, SLC25A2, KCNMB1, KLK14, CCL24, GPR176, SLC36A3, MFSD2A, LIN28A, ANG, KRTAP10-12, DEFB129, SYCE1L, TRGV5, LRIT1, FLJ36848, ERG, HLA-B, ZFPM1, PAQR4, TTR,
CSAG1, HLA-DRB4, RAB3IL1, ZC3H13, HNF1B, OTUD6A, BPIFB2, RERGL, RNASE4, WNT11, ZC3H10, PPIC, ADAT3, SLC34A2, ZNHIT2, LOC401176, CLEC17A, NPHS2, HAS1, LGALS9, FGD5, HSPA6, C2CD4B, NKX2-5, TP53AIP1,
EMCN, KRTAP20-1, CD27-AS1, LTBP2, TTLL9, LGALS3BP, LMCD1, ANKLE1, RIBC1, PAX4, IP6K3, CDC42EP1, GGT8P, PGF, CFAP107, CLDN5, WFDC10B, AIM2, CHST12, PROSER2, ZNRF4, GFI1B, SYCP1, ESR1, PCDH9,
SHANK2-AS3, LGALS9C, LOC340085, DEXI, CDC50B, OR4N2, SPATC1, DACT2, KCNJ13, IRX4, CCDC70, LINC02694, OR11A1, HOXB3, LILRB5, ADGRE5, S100A5, AKT1S1, ADAMTSL4, ADAM21, HASPIN, TOM1, MRGPRD, ADGRD1, SERTAD4-AS1,
FOXO4, AGAP2-AS1, RAC2, GABRR3, CYTL1, CIRBP-AS1, SLC22A1, ESRRG, FOXL2, RAC3, RAB18, TBC1D10B, RPS26, MAGEB16, COX6A2, FZD10, IGFBP6, DLX3, ORMDL3, GIMAP8, TBX1, SNAI3, SCN11A, CYP3A7, AFAP1L1,
CTRC, E2F2, LINC02076, OR11H12, MCRIP2, MAFK, DOK3, HNF1A, POFUT4, STYXL2, CAPS, NR0B2, TCIRG1, RARA, GALR3, LOC388692, AJUBA, LOC100129455, GSN, TMEM125, OR2T33, JCHAIN, RHPN1, COL6A3, AAR2,
MT1F, LINC01278, HSPA12B, GPAT2, NOSTRIN, GPR25, SMTNL1, SIGLEC7, LRRC32, GPD1, PRSS53, SPINK7, LYSET, FABP5P3, CD37, GHRL, C1orf226, NDOR1, EDN3, HS3ST3A1, HOXD3, SERHL2, CXCL12, VWA7, IL27,
FAM3D, UGT2A1, CEL, DHRS9, CMTM3, GAS8-AS1, AK1, RNF5P1, EPM2A, GJA9, CXCR2P1, CIMAP1C, SMOC1, TMEM255B, SP7, MAGEA12, SIGLEC14, URAD, NDUFB1, IER3, ZBTB12, SP6, GSTA5, APOL1, INTS15,
MTSS2, HOXB9, AURKB, UBE2DNL, FAM219A, OSCAR, TFPI, LCE1A, NES, CD320, SLC2A1, LILRA4, IZUMO1R, UQCRQ, RBMY1A1, TCF23, LHFPL7, SLC45A3, CDT1, CAPG, CUBN, CABP5, BIRC7, FRG2C, BSND,
ERAS, SVOPL, COL10A1, LINC02877, ADGRF5, ATAD3C, SMCR5, ITPRIP, ANAPC13, UGT2B28, CSF3R, FLT3LG, FEN1, HSPB9, LRRC63, BHLHA15, KRTAP10-2, HLA-E, ATOSB, POU4F1, TEKT5, G6PC3, TMPRSS2, MYRF, C9orf163,
FOXE1, GJB3, PLCL1, SLC12A4, PMPCB, ZFPL1, SIRPD, SLC22A11, SPEF1, TMPRSS12, HOXC12, NACC2, POLM, LOC440181, ICAM4, SCAMP2, SLC35G3, MYCN, PRSS56, P2RY4, GATA6, BCAM, S1PR4, MAFG-AS1, B3GNT7,
PINLYP, SPPL2C, TMPRSS11E, PYY2, HOXB6, MTA2, AVPR2, PRR29, KIRREL1, ALOX15B, CXCL16, HCG4B, PALD1, CYBA, TMC4, HLA-DOA, SLC38A3, NKX1-2, CACTIN, HOXB13, LIMS1, PLCD3, HOXA4, LCE3E, KCNQ4,
HOXD1, GBP3, ITGAM, SERPINA1, GUCA2A, ETV3, OR10A2, LOC100288798, TAPBPL, APOA1, PIF1, BMP3, RNASE2CP, LINC01120, TMEM82, MAGEB1, ZBTB7C-AS2, ADCY4, NUSAP1, RELT, PAX8, DBX1, LTB4R2, TBL3, OR10H2,
CCL21, MLLT1, ATXN1L, CCIN, FLNC, CNFN, FOXN4, PROM2, CACNG1, LOC148709, SLC35G1, MX2, LYL1, BCL6B, TFAP2C, EFNA1, OR9A2, OR10Q1, TLR5, IGKV1D-8, LBX2-AS1, SASH3, HLA-DRB3, SPNS2, IL4I1,
PRB3, PLBD2, KLHDC8A, PRSS21, PNPLA6, ATP6V0A4, CHAD, FRAT2, KCNG2, HHEX, C22orf46P, HUS1B, HCP5, LMX1A, LCE6A, SCGB1C1, ACKR2, FCHSD1, RRP36, NEK8, PROSER3, C19orf48P, ADAMTS14, KRTAP5-4, DUSP8P1,
OR2A2, C1QTNF1, CDHR5, CD3G, KRTAP10-11, NEU2, EDDM3A, PAK2, MYADML, ENTPD2, MUSTN1, ADRA2B, LBX2, LOC100129478, SLC6A16, PTF1A, CEACAM16, RSPO4, SEPHS1P4, COA4, C3AR1, DKFZP434A062, ARID5A, SPMIP9, LINC00957,
CMKLR2, SLC5A4, IGFALS, SORBS3, TMEM239, SLC67A1-AS, GZMH, RANBP17, THBD, SLC37A4, SCARB1, SNX22, PLLP, BARX1, LINC01565, NMRAL1, EMILIN2, MAJIN, SLC25A20, EFNA4, PSMB10, TMSB4XP8, INCA1, GPR119, PRELID2,
TOP1MT, SMCO3, MAPKAPK3, PRND, RGS5, CLDN11, EEF1B2, FAM201A, GARIN1A, ALDH3B2, PHGR1, TESK2, F5, ADAMTSL5, CHAT, CLEC14A, NSUN4, RPP38-DT, GPX5, ASIP, NKX6-3, SLCO6A1, CLIC6, SORD, RAB42,
GPR37L1, ALKAL1, ENGASE, PHLDA3, KLF1, TRPM5, TREML1, SLC18A1, TMEM191B, CIMIP7, DNAJB7, INSL3, GPER1, MAB21L2, HSD3B7, TYMP, RIN3, LINC00671, MYOF, NCR1, RHOG, MED11, POM121C, DCD, SLC34A3,
NXF5, LMNTD2, SOS2, VARS1, RHBDD3, IFITM1, QRFP, SLC9A2, LY86, POLR2F, SHPK, SCARF1, PI16, TEX44, FOXQ1, S100A4, PEX10, SYTL3, ACTRT2, VENTX, ZFYVE19, LOC400099, SLC16A5, GLB1, GALR2,
KCNJ4, HTR6, HHIP-AS1, C1QB, ALDH3B1, LOC100132249, C2CD4A, SYK, SLC15A3, MLPH, CIB3, TRIM5, ITM2A, TFF3, LYZL1, SH2D2A
